Organism: Homo sapiens
Source: Enrichr library GO Biological Process 2026
Set type: genes annotated to a Gene Ontology biological process
Resource: http://www.geneontology.org/

Genes (59):
- UPF1 (UPF1 RNA helicase and ATPase)
- NLRP7 (NLR family pyrin domain containing 7)
- MAPK11 (mitogen-activated protein kinase 11)
- IGBP1 (immunoglobulin binding protein 1)
- IL1R1 (interleukin 1 receptor type 1)
- PRKCA (protein kinase C alpha)
- HYAL2 (hyaluronidase 2)
- IRAK2 (interleukin 1 receptor associated kinase 2)
- CCL2 (C-C motif chemokine ligand 2)
- GBP3 (guanylate binding protein 3)
- HDAC4 (histone deacetylase 4)
- CHI3L1 (chitinase 3 like 1)
- MAPK13 (mitogen-activated protein kinase 13)
- MYD88 (MYD88 innate immune signal transduction adaptor)
- TANK (TRAF family member associated NFKB activator)
- GBP2 (guanylate binding protein 2)
- TNFRSF11A (TNF receptor superfamily member 11a)
- ADAMTS12 (ADAM metallopeptidase with thrombospondin type 1 motif 12)
- SRC (SRC proto-oncogene, non-receptor tyrosine kinase)
- GBP1 (guanylate binding protein 1)
- SMPD1 (sphingomyelin phosphodiesterase 1)
- TLE5 (TLE family member 5, transcriptional modulator)
- SFRP1 (secreted frizzled related protein 1)
- CXCL8 (C-X-C motif chemokine ligand 8)
- RC3H1 (ring finger and CCCH-type domains 1)
- ADAMTS7 (ADAM metallopeptidase with thrombospondin type 1 motif 7)
- CD47 (CD47 molecule)
- DAB2IP (DAB2 interacting protein)
- LGALS9 (galectin 9)
- IRAK1 (interleukin 1 receptor associated kinase 1)
- SIRPA (signal regulatory protein alpha)
- YTHDC2 (YTH N6-methyladenosine RNA binding protein C2)
- HIF1A (hypoxia inducible factor 1 subunit alpha)
- PTGIS (prostaglandin I2 synthase)
- SNCA (synuclein alpha)
- ZC3H12A (zinc finger CCCH-type containing 12A)
- TRAF6 (TNF receptor associated factor 6)
- IL1B (interleukin 1 beta)
- USP10 (ubiquitin specific peptidase 10)
- ACOD1 (aconitate decarboxylase 1)
- CCL5 (C-C motif chemokine ligand 5)
- RELA (RELA proto-oncogene, NF-kB subunit)
- ANKRD1 (ankyrin repeat domain 1)
- HYAL1 (hyaluronidase 1)
- PYCARD (PYD and CARD domain containing)
- CCL3 (C-C motif chemokine ligand 3)
- NR1D1 (nuclear receptor subfamily 1 group D member 1)
- TAF9 (TATA-box binding protein associated factor 9)
- IRAK3 (interleukin 1 receptor associated kinase 3)
- CITED1 (Cbp/p300 interacting transactivator with ED-rich tail 1)
- MYLK3 (myosin light chain kinase 3)
- CACTIN (cactin, spliceosome C complex subunit)
- APP (amyloid beta precursor protein)
- SOX9 (SRY-box transcription factor 9)
- NKX3-1 (NK3 homeobox 1)
- HYAL3 (hyaluronidase 3)
- SELE (selectin E)
- HAS2 (hyaluronan synthase 2)
- RBMX (RNA binding motif protein X-linked)

Set: Response to Interleukin-1 (GO:0070555)
